TG(18:3(6Z,9Z,12Z)/22:5(7Z,10Z,13Z,16Z,19Z)/20:2n6)
Homo sapiens, Harmonizome dataset HMDB Metabolites of Enzymes

Link: http://www.hmdb.ca/metabolites/HMDB53224
Set type: metabolite
Association: protein-metabolite associations by manual literature curation
Measurement: association by literature curation

Genes (34):
- APOA1 (apolipoprotein A1)
- APOA4 (apolipoprotein A4)
- APOA5 (apolipoprotein A5)
- APOB (apolipoprotein B)
- APOC3 (apolipoprotein C3)
- APOE (apolipoprotein E)
- CD36 (CD36 molecule (CD36 blood group))
- CEL (carboxyl ester lipase)
- CES1 (carboxylesterase 1)
- CETP (cholesteryl ester transfer protein)
- CPT1A (carnitine palmitoyltransferase 1A)
- CPT1B (carnitine palmitoyltransferase 1B)
- CPT2 (carnitine palmitoyltransferase 2)
- DGAT1 (diacylglycerol O-acyltransferase 1)
- DGAT2 (diacylglycerol O-acyltransferase 2)
- LIPA (lipase A, lysosomal acid type)
- LIPC (lipase C, hepatic type)
- LIPE (lipase E, hormone sensitive type)
- LIPF (lipase F, gastric type)
- LIPG (lipase G, endothelial type)
- LPL (lipoprotein lipase)
- MGLL (monoglyceride lipase)
- MOGAT1 (monoacylglycerol O-acyltransferase 1)
- MOGAT2 (monoacylglycerol O-acyltransferase 2)
- MOGAT3 (monoacylglycerol O-acyltransferase 3)
- MTTP (microsomal triglyceride transfer protein)
- P4HB (prolyl 4-hydroxylase subunit beta)
- PLB1 (phospholipase B1)
- PNLIP (pancreatic lipase)
- PNLIPRP1 (pancreatic lipase related protein 1)
- PNLIPRP2 (pancreatic lipase related protein 2 (gene/pseudogene))
- PNPLA3 (patatin like domain 3, 1-acylglycerol-3-phosphate O-acyltransferase)
- PNPLA4 (patatin like domain 4, phospholipase and triacylglycerol lipase)
- SLC27A1 (solute carrier family 27 member 1)
